Organism: Mus musculus
Source: miEAA, NPInter precursor

microRNAs (2):
mmu-mir-421 mmu-mir-212

microRNA set: NONMMUG006308
